fibrosarcoma
Homo sapiens, Rat Genome Database disease ontology annotations

A connective tissue cancer that has material basis in fibrous connective tissue and characterized by the presence of immature proliferating fibroblasts or undifferentiated anaplastic spindle cells in a storiform pattern.

Identifier: DOID:3355
Synonyms: fibrocytic tumor; fibrosarcoma of soft tissue; fibrosarcomas
Parent terms: is a sarcoma; is a connective tissue cancer; is a Fibrous Tissue Neoplasms
Child terms with annotated genes: dermatofibrosarcoma protuberans (2); neurofibrosarcoma (4); childhood fibrosarcoma (2)
Evidence codes: EXP inferred from experiment; IDA direct assay; IMP mutant phenotype; ISO sequence orthology

Genes annotated directly (8):
- CDC42 (cell division cycle 42): IDA PMID:17971488
- DDR2 (discoidin domain receptor tyrosine kinase 2): ameliorates, ISO PMID:24293323
- EGR1 (early growth response 1): ISO PMID:7585551
- ERCC6 (ERCC excision repair 6, chromatin remodeling factor): susceptibility, ISO PMID:11238917
- NF1 (neurofibromin 1): EXP from CTD PMID:20601955
- SERPINE1 (serpin family E member 1): severity, ISO PMID:11059781
- TERT (telomerase reverse transcriptase): treatment, ISO PMID:19903903
- TNFRSF1A (TNF receptor superfamily member 1A): IMP PMID:10753499

Further genes annotated to more specific terms (8):
- COL1A1 (collagen type I alpha 1 chain)
- KDR (kinase insert domain receptor)
- MXI1 (MAX interactor 1, dimerization protein)
- NRAS (NRAS proto-oncogene, GTPase)
- PDGFB (platelet derived growth factor subunit B)
- PIK3CA (phosphatidylinositol-4,5-bisphosphate 3-kinase catalytic subunit alpha)
- SUFU (SUFU negative regulator of hedgehog signaling)
- VEGFA (vascular endothelial growth factor A)
